Organism: Homo sapiens
Source: MSigDB 2026.2.Hs, GO molecular function

Members (5):
DLG4, SHANK1, HOMER2, SHANK3, SHANK2

Gene list: GOMF_SYNAPTIC_RECEPTOR_ADAPTOR_ACTIVITY
synaptic receptor adaptor activity
Exact source: GO:0030160
